GO0070577 histone acetyl lysine binding
Mus musculus, miEAA, miRWalk GO mature

microRNAs (9):
mmu-miR-136-5p, mmu-miR-15a-5p, mmu-miR-181a-5p, mmu-miR-190a-5p, mmu-miR-223-3p, mmu-miR-324-3p, mmu-miR-425-5p, mmu-miR-7b-5p, mmu-miR-9-5p
